thyroid dyshormonogenesis 5
Drosophila melanogaster, Alliance of Genome Resources disease annotations

A familial thyroid dyshormonogenesis that has material basis in homozygous or compound heterozygous mutation in DUOXA2 on chromosome 15q21.1.

Identifier: DOID:0112184
Synonyms: congenital hypothyroidism due to dyshormonogenesis, 5; DUOXA2-related condition; genetic defect in thyroid hormonogenesis 5; TDH5; THYROGLOBULIN SYNTHESIS DEFECT
Parent terms: is a autosomal recessive disease; is a familial thyroid dyshormonogenesis
Evidence codes: IEA electronic annotation

Associated genes (1):
- mol (moladietz): implicated via orthology, IEA based on DUOXA2 (Hsa)
